RFC1 (Homo sapiens): relations recorded in curated interaction databases

RFC1 interacts with ADARB1 (BioGRID) [PMID 32433965]; AKR7L (BioGRID) [PMID 33961781]; ANLN (BioGRID) [PMID 31586073]; APEX1 (BioGRID) [PMID 34079125]; ATF2 (BIND) [PMID 15546613]; ATM (BioGRID/HPRD) [PMID 10783165, 11877377]; ATRX (BioGRID) [PMID 29937341]; AURKAIP1 (IntAct/BioGRID) [PMID 29568061]; BAP1 (BioGRID) [PMID 35446349]; BIRC3 (BioGRID) [PMID 30948266]; BLM (BioGRID/HPRD) [PMID 10783165, 11877377, 35831314]; BRCA1 (BioGRID/HPRD) [PMID 10783165, 11877377, 25184681]; BRD2 (BioGRID) [PMID 30554943]; BRD3 (BioGRID) [PMID 30554943]; BRD4 (BioGRID) [PMID 12192049, 30554943, 31239290, 32416067]; BRD7 (BioGRID) [PMID 30940648]; BTF3 (BioGRID) [PMID 33644029]; C9orf78 (BioGRID) [PMID 35241646]; CASP3 (HPRD) [PMID 9235961]; CBX3 (BioGRID) [PMID 34079125]; CCNA2 (BioGRID) [PMID 35831314]; CCND1 (BioGRID/HPRD) [PMID 10353443, 21654808]; CCNF (BioGRID) [PMID 36114006]; CCT7 (HPRD) [PMID 12192049]; CDC45 (BioGRID) [PMID 26344197].
RFC1 interacts with CDK2 (BioGRID) [PMID 35831314]; CDK4 (BioGRID/HPRD) [PMID 10353443]; CEBPA (HPRD) [PMID 12509469]; CENPA (BioGRID) [PMID 34079125]; CHD3 (BioGRID) [PMID 28977666]; CHD4 (BioGRID) [PMID 28977666]; CHTF18 (BioGRID) [PMID 18245774]; CHUK (BIND) [PMID 15494311]; CIC (BioGRID) [PMID 29844126]; COPZ1 (BioGRID) [PMID 35271311]; CSNK1A1 (BioGRID) [PMID 27684187]; CSNK2B (IntAct/BioGRID) [PMID 21900206]; CUL1 (BioGRID) [PMID 34237211]; CYLD (BioGRID) [PMID 31067453]; DAXX (IntAct/BioGRID) [PMID 26496610]; DDRGK1 (BioGRID) [PMID 32160526, 32807901]; DOT1L (BioGRID) [PMID 35850772]; E2F1 (BIND) [PMID 11799067, 12808131]; E2F3 (IntAct) [PMID 22157815]; E2F4 (BIND/BioGRID) [PMID 10766737, 11799067, 15525513, 15782160, 35253629]; EFTUD2 (BioGRID) [PMID 28515276]; EMC2 (IntAct/BioGRID) [PMID 26496610]; EP300 (BIND) [PMID 15315758, 15494311]; ESR1 (BioGRID) [PMID 33731348]; ESR2 (IntAct) [PMID 21182203].
RFC1 interacts with ETV3 (IntAct/BioGRID) [PMID 35140242]; EZH2 (BioGRID) [PMID 27634302]; FBL (IntAct/BioGRID) [PMID 29568061, 34079125]; FBXW7 (BioGRID) [PMID 33658012]; FGF3 (IntAct/BioGRID) [PMID 28514442]; FGFBP1 (BioGRID) [PMID 33961781]; FSCN1 (BioGRID) [PMID 31298480]; FZR1 (BioGRID) [PMID 33306668]; GABARAPL2 (IntAct) [PMID 20562859]; GLYR1 (BioGRID) [PMID 26344197]; GNL2 (BioGRID) [PMID 33961781]; GRB7 (BioGRID) [PMID 34718347]; GRWD1 (BioGRID) [PMID 29991511]; H1-4 (BioGRID) [PMID 33961781]; H2AC4 (BioGRID) [PMID 27248496]; H2AC8 (BioGRID) [PMID 27248496]; H2AZ1 (BioGRID) [PMID 35271311]; H2BC10 (IntAct/BioGRID) [PMID 25281560, 34079125]; H2BC21 (BioGRID) [PMID 35271311]; H2BC3 (BioGRID) [PMID 27248496]; H2BC4 (IntAct/BioGRID) [PMID 25281560, 34079125]; H2BC6 (IntAct/BioGRID) [PMID 25281560, 34079125]; H2BC7 (IntAct/BioGRID) [PMID 25281560, 34079125]; H2BC8 (IntAct/BioGRID) [PMID 25281560, 34079125]; H3-3A (BIND/BioGRID) [PMID 15616580, 36089195].
RFC1 interacts with H3-3B (BIND/BioGRID) [PMID 15616580, 36089195]; H3-4 (BIND) [PMID 15494311]; H3C1 (IntAct/BioGRID) [PMID 25281560, 29568061, 34079125, 36089195]; H3C10 (IntAct/BioGRID) [PMID 25281560, 29568061, 34079125, 36089195]; H3C11 (IntAct/BioGRID) [PMID 25281560, 29568061, 34079125, 36089195]; H3C12 (IntAct/BioGRID) [PMID 25281560, 29568061, 34079125, 36089195]; H3C2 (IntAct/BioGRID) [PMID 25281560, 29568061, 34079125, 36089195]; H3C3 (IntAct/BioGRID) [PMID 25281560, 29568061, 34079125, 36089195]; H3C4 (IntAct/BioGRID) [PMID 25281560, 29568061, 34079125, 36089195]; H3C6 (IntAct/BioGRID) [PMID 25281560, 29568061, 34079125, 36089195]; H3C7 (IntAct/BioGRID) [PMID 25281560, 29568061, 34079125, 36089195]; H3C8 (IntAct/BioGRID) [PMID 25281560, 29568061, 34079125, 36089195]; H4C1 (BIND/BioGRID) [PMID 15616580, 27248496, 30804502]; H4C11 (BIND/BioGRID) [PMID 15616580, 27248496, 30804502]; H4C12 (BIND/BioGRID) [PMID 15616580, 27248496, 30804502]; H4C13 (BIND/BioGRID) [PMID 15616580, 27248496, 30804502]; H4C14 (BIND/BioGRID) [PMID 15616580, 27248496, 30804502]; H4C15 (BIND/BioGRID) [PMID 15616580, 27248496, 30804502]; H4C16 (BIND/BioGRID) [PMID 15616580, 27248496, 30804502]; H4C2 (BIND/BioGRID) [PMID 15616580, 27248496, 30804502]; H4C3 (BIND/BioGRID) [PMID 15616580, 27248496, 30804502]; H4C4 (BIND/BioGRID) [PMID 15616580, 27248496, 30804502]; H4C5 (BIND/BioGRID) [PMID 15616580, 27248496, 30804502]; H4C6 (BIND/BioGRID) [PMID 15616580, 27248496, 30804502]; H4C8 (BIND/BioGRID) [PMID 15616580, 27248496, 30804502].
RFC1 interacts with H4C9 (BIND/BioGRID) [PMID 15616580, 27248496, 30804502]; HDAC1 (BioGRID/HPRD) [PMID 12045192]; HDAC3 (BIND) [PMID 15494311]; HDGF (IntAct/BioGRID) [PMID 21907836]; HDLBP (BioGRID) [PMID 36244648]; HECTD1 (BioGRID) [PMID 33711283]; HNRNPCL2 (BioGRID) [PMID 33961781]; HNRNPU (IntAct/BioGRID) [PMID 26496610]; HSPA8 (BioGRID) [PMID 27684187, 32687490]; IBTK (IntAct/BioGRID) [PMID 26496610]; IFI16 (BioGRID) [PMID 31665637]; IKBKB (BIND) [PMID 15494311]; IRF3 (BIND) [PMID 15315758, 15502848]; JUN (BIND/IntAct) [PMID 15546613, 25609649]; KIF23 (BioGRID) [PMID 31586073]; LAMP2 (BioGRID) [PMID 22939629]; LCOR (IntAct/BioGRID) [PMID 26496610]; LHX2 (IntAct/BioGRID) [PMID 35140242]; LHX4 (IntAct/BioGRID) [PMID 35140242]; LIG1 (BioGRID) [PMID 35831314]; LIN28A (IntAct) [PMID 34816099]; LMNA (BioGRID) [PMID 34079125]; LRRK2 (IntAct) [PMID 31046837]; MACROH2A2 (IntAct/BioGRID) [PMID 28514442]; MAD2L2 (BioGRID) [PMID 30154076].
RFC1 interacts with MAFB (BioGRID) [PMID 31822558]; MAGEB2 (BioGRID) [PMID 33961781]; MAPKAPK2 (BioGRID) [PMID 33961781]; MAST1 (IntAct/BioGRID) [PMID 32707033]; MBD1 (BIND) [PMID 14633992]; MBD2 (BIND) [PMID 14633992]; MECOM (BioGRID) [PMID 30462309]; MECP2 (BIND) [PMID 14633992]; MEN1 (BioGRID) [PMID 35850772]; MLH1 (BioGRID/HPRD) [PMID 10783165, 11877377]; MRE11 (BioGRID/HPRD) [PMID 10783165, 11877377, 35831314]; MSH2 (BioGRID/HPRD) [PMID 10783165, 11877377, 35831314]; MSH6 (BioGRID/HPRD) [PMID 10783165, 11877377, 35831314]; MYC (IntAct/BioGRID) [PMID 17353931, 29467282, 36424410]; MYOC (BioGRID/HPRD) [PMID 16289162]; NAA40 (BioGRID) [PMID 33916271]; NBN (BioGRID/HPRD) [PMID 10783165, 11877377, 35831314]; NCOR2 (BIND) [PMID 15494311]; NEIL1 (BioGRID) [PMID 33961781]; NF2 (BioGRID) [PMID 26549023]; NFKB1 (BIND) [PMID 15494311]; NIFK (BioGRID) [PMID 26186194]; NKX2-1 (BioGRID) [PMID 28192407]; NOP56 (IntAct/BioGRID) [PMID 26496610]; NOTCH1 (IntAct/BioGRID) [PMID 23022380].
RFC1 interacts with NPM1 (BioGRID) [PMID 33961781, 35271311]; NR2C2 (BioGRID) [PMID 30463901]; NR3C1 (BioGRID) [PMID 31182584]; NTRK1 (BioGRID) [PMID 25921289]; NUCKS1 (BioGRID) [PMID 35271311]; NUP43 (BioGRID) [PMID 37689310]; NUP50 (BioGRID) [PMID 34079125]; OBSL1 (BioGRID) [PMID 31343991]; OXR1 (IntAct/BioGRID) [PMID 30021884]; PARP1 (BioGRID) [PMID 35271311, 35831314]; PCBP1 (BioGRID) [PMID 27684187]; PCNA (IntAct/BioGRID/HPRD) [PMID 8861969, 8999859, 9092549, 9563011, 9649448, 10353443 and 11 more]; PDS5A (BioGRID) [PMID 26344197]; PLEKHA4 (BioGRID) [PMID 31091453]; PMS1 (BioGRID) [PMID 17148452]; POLA1 (HPRD) [PMID 9563011]; POLA2 (BioGRID) [PMID 35831314]; POLD1 (BioGRID/HPRD) [PMID 9563011, 35831314]; POLD2 (BioGRID) [PMID 35831314]; POLD3 (BioGRID) [PMID 35831314]; POLE3 (BioGRID) [PMID 35831314]; POLR1G (BioGRID) [PMID 34079125]; POLR2A (BIND) [PMID 15494311]; PRDM16 (BioGRID) [PMID 30462309]; PRIM1 (BioGRID) [PMID 35831314].
RFC1 interacts with PRIM2 (BioGRID/HPRD) [PMID 9563011, 35831314]; PRKAB2 (IntAct/BioGRID) [PMID 32707033]; PRKN (BioGRID) [PMID 35256949, 35509820]; PRKRA (BioGRID) [PMID 33961781]; PSPC1 (BioGRID) [PMID 35271311]; PTK2 (IntAct/BioGRID) [PMID 32707033]; RACGAP1 (BioGRID) [PMID 26344197]; RAD17 (BioGRID) [PMID 12400013, 18245774]; RAD50 (BioGRID/HPRD) [PMID 10783165, 11877377, 35831314]; RAF1 (BioGRID) [PMID 36244648]; RARA (BioGRID) [PMID 33961781, 35271311]; RB1 (BioGRID) [PMID 10353443]; RBL2 (BIND) [PMID 10766737, 15525513]; RBM14 (BioGRID) [PMID 22939629]; RC3H1 (BioGRID) [PMID 30209976]; RECQL4 (BioGRID) [PMID 29229926]; RELA (BIND/BioGRID/HPRD) [PMID 12509469, 15315758, 15494311]; REST (BioGRID) [PMID 27976729]; RFC2 (IntAct/BioGRID/HPRD) [PMID 9488738, 12192049, 15655353, 18245774, 22939629, 26344197]; RFC3 (IntAct/BioGRID/HPRD) [PMID 8692848, 9488738, 12192049, 18245774, 22939629, 26344197]; RFC4 (IntAct/BioGRID/HPRD) [PMID 9092549, 9488738, 12192049, 18245774, 22939629, 26344197 and 3 more]; RFC5 (IntAct/BioGRID/HPRD) [PMID 9488738, 12192049, 18245774, 22939629, 26344197, 28514442 and 1 more]; RNF113A (BioGRID) [PMID 35819319]; RNF146 (IntAct) [PMID 21799911]; RPA1 (BioGRID) [PMID 24332808, 26474068, 35831314].
RFC1 interacts with RPA2 (BioGRID) [PMID 24332808, 35831314]; RPA3 (IntAct/BioGRID) [PMID 24332808, 24981860, 35831314]; RPL13 (BioGRID) [PMID 33961781]; RPL18A (IntAct/BioGRID) [PMID 28514442]; RPL31 (BioGRID) [PMID 34079125]; RPL5 (BioGRID) [PMID 35271311]; RPS16 (BioGRID) [PMID 35271311]; RPS6 (IntAct/BioGRID) [PMID 29568061, 34079125]; RRP8 (IntAct/BioGRID) [PMID 28514442, 33961781]; SAP25 (BioGRID) [PMID 16449650]; SENP3 (BioGRID) [PMID 33961781]; SIRT7 (BioGRID) [PMID 22586326]; SKA3 (BioGRID) [PMID 33106477]; SKP2 (BioGRID) [PMID 34237211]; SLFN11 (BioGRID) [PMID 33536335]; SMC1A (IntAct/BioGRID/HPRD) [PMID 16438930, 26344197]; SMC2 (BioGRID) [PMID 26344197]; SMC4 (BioGRID) [PMID 26344197]; SMC5 (IntAct) [PMID 36373674]; SNRNP40 (BioGRID) [PMID 37689310]; SNRNP70 (BioGRID) [PMID 29802200]; SOX2 (BioGRID) [PMID 21280222]; SPRTN (BioGRID) [PMID 23254330, 33567341]; SQSTM1 (BioGRID) [PMID 33545068]; SRP9 (BioGRID) [PMID 35271311].
RFC1 interacts with SSBP3 (IntAct/BioGRID) [PMID 20211142]; SSRP1 (BioGRID) [PMID 35271311]; SURF6 (BioGRID) [PMID 33961781]; TCEAL1 (HPRD) [PMID 10353443]; TEAD2 (IntAct/BioGRID) [PMID 28514442]; TERF2IP (BioGRID) [PMID 34079125]; THBS3 (IntAct/BioGRID) [PMID 26186194, 28514442]; TIPARP (BioGRID) [PMID 35439318]; TOP1 (BioGRID) [PMID 35271311, 35831314]; TOP2A (BioGRID) [PMID 35831314]; TP53 (BioGRID) [PMID 12509469]; TPT1 (BioGRID) [PMID 35271311]; TRAIP (BioGRID) [PMID 27462463]; TRIM29 (BioGRID) [PMID 26095369]; TRIM67 (BioGRID) [PMID 36215168]; UBC (BioGRID) [PMID 28190767]; USP53 (BioGRID) [PMID 35654790]; USP7 (BioGRID) [PMID 36243803]; VAMP5 (IntAct/BioGRID) [PMID 30833792]; VIRMA (BioGRID) [PMID 29507755]; WDR18 (BioGRID) [PMID 22939629]; WDR76 (BioGRID) [PMID 27248496, 31353912]; WIF1 (BioGRID) [PMID 33961781]; WWP2 (BioGRID) [PMID 31048545]; XPC (IntAct) [PMID 34591642].
RFC1 interacts with XRCC5 (BioGRID) [PMID 12393188, 26344197]; XRCC6 (BioGRID) [PMID 26344197, 30585729]; YBX1 (IntAct) [PMID 25497084]; YWHAQ (BioGRID) [PMID 15161933]; ZBTB44 (BioGRID) [PMID 33961781]; ZBTB7A (BioGRID) [PMID 26446488]; ZC3H10 (BioGRID) [PMID 33961781]; ZC3H3 (BioGRID) [PMID 33961781]; ZNF263 (BioGRID) [PMID 32051553]; ZNF330 (BioGRID) [PMID 34079125]; ZNF668 (BioGRID) [PMID 33961781]; ZRANB1 (BioGRID) [PMID 35944360]; ZSCAN1 (IntAct/BioGRID) [PMID 20211142].
RFC1 is in a complex with ATM (CORUM) [PMID 10783165]; BLM (CORUM) [PMID 10783165]; BRCA1 (CORUM) [PMID 10783165]; BRD4 (CORUM) [PMID 12192049]; CCNA2 (CORUM) [PMID 12006500]; CCNB1 (CORUM) [PMID 12006500]; CDK1 (CORUM) [PMID 12006500]; CDK2 (CORUM) [PMID 12006500]; LIG1 (CORUM) [PMID 9563011, 12006500]; MLH1 (CORUM) [PMID 10783165]; MRE11 (CORUM) [PMID 10783165]; MSH2 (CORUM) [PMID 10783165]; MSH6 (CORUM) [PMID 10783165]; NBN (CORUM) [PMID 10783165]; PARP1 (CORUM) [PMID 12006500]; PCNA (CORUM) [PMID 9114436, 9279361, 9563011, 11968016]; POLA1 (CORUM) [PMID 9114436, 9279361, 9563011, 11968016, 12006500]; POLA2 (CORUM) [PMID 9114436, 9279361, 9563011, 11968016, 12006500]; POLD1 (CORUM) [PMID 9114436, 9279361, 9563011, 11968016, 12006500]; POLD2 (CORUM) [PMID 9114436, 9279361, 9563011, 11968016]; POLD3 (CORUM) [PMID 9114436, 9279361, 9563011, 11968016]; POLD4 (CORUM) [PMID 9114436, 9279361, 9563011, 11968016]; POLE (CORUM) [PMID 9114436, 9563011, 11968016, 12006500]; POLE2 (CORUM) [PMID 9114436, 9563011, 11968016]; POLE3 (CORUM) [PMID 9114436, 9563011, 11968016].
RFC1 is in a complex with POLE4 (CORUM) [PMID 9114436, 9563011, 11968016]; PRIM1 (CORUM) [PMID 9114436, 9279361, 9563011, 11968016]; PRIM2 (CORUM) [PMID 9114436, 9279361, 9563011, 11968016]; RAD50 (CORUM) [PMID 10783165]; RFC2 (IntAct/CORUM) [PMID 1670772, 8692848, 9488738, 10783165, 12006500, 12192049 and 2 more]; RFC3 (IntAct/CORUM) [PMID 1670772, 8692848, 9488738, 12006500, 12192049, 14681455 and 1 more]; RFC4 (IntAct/CORUM) [PMID 1670772, 8692848, 9488738, 10783165, 12006500, 12192049 and 2 more]; RFC5 (IntAct/CORUM) [PMID 1670772, 8692848, 9488738, 12006500, 12192049, 14681455 and 1 more]; RPA1 (CORUM) [PMID 9114436, 9279361, 11968016, 12006500]; RPA2 (CORUM) [PMID 12006500]; RPA3 (CORUM) [PMID 12006500]; TOP1 (CORUM) [PMID 9114436, 9279361, 11968016, 12006500]; TOP2A (CORUM) [PMID 9114436, 9279361, 11968016].